Organism: Rattus norvegicus
Source: Gene Ontology annotations
Aspect: molecular function
Evidence codes: IBA biological aspect of ancestor; IDA direct assay; IEA electronic annotation; IMP mutant phenotype; IPI physical interaction; ISO sequence orthology; ISS sequence or structural similarity; NAS non-traceable author statement

Genes annotated directly (38):
- Mgp (matrix Gla protein): enables, IPI with Bmp2 PMID:12871556
- LOC100362296 (protein S100-A11-like): enables, IEA
- Myo1d (myosin ID): enables, IDA PMID:15853803
- Nsmf (NMDA receptor synaptonuclear signaling and neuronal migration factor): enables, IDA PMID:18303947
- S100a1 (S100 calcium binding protein A1): enables, IPI with Syn1 PMID:10567243; IPI with Syn2 PMID:10567243; IBA
- Mmp13 (matrix metallopeptidase 13): enables, IDA PMID:10514495
- Snap25 (synaptosome associated protein 25): enables, IPI with Syt1 (occurs in brain) PMID:12526776
- S100a6 (S100 calcium binding protein A6): enables, IBA; IEA; ISO
- S100pbp (S100P binding protein): enables, IEA; IBA; ISO
- Wfs1 (wolframin ER transmembrane glycoprotein): enables, IMP PMID:19292454
- Cabp1 (calcium binding protein 1): enables, IPI with Grm4 PMID:21855531; IPI with Grm7 PMID:21855531; ISO
- Masp1 (MBL associated serine protease 1): enables, IPI with Mbl1 PMID:10913141; ISO
- Myo5a (myosin VA): enables, IPI with Stx1a PMID:16030255
- Chp1 (calcineurin-like EF-hand protein 1): enables, ISS; ISO
- Calm2 (calmodulin 2): enables, IPI with RGD:736657 PMID:12032157; IPI with Grm4 PMID:21855531; IPI with Grm7 PMID:21855531; IEA; 1 more
- S100a11l2 (S100 calcium binding protein A11 like 2): enables, IEA
- Hnrnpm (heterogeneous nuclear ribonucleoprotein M): enables, IDA PMID:11406629
- Ddx5 (DEAD-box helicase 5): enables, IDA PMID:7525583
- Nos1 (nitric oxide synthase 1): enables, IPI with UniProtKB:P23634 (has input Atp2b4) PMID:23549614
- Syn1 (synapsin I): enables, IPI with S100a1 PMID:10567243
- Grm4 (glutamate metabotropic receptor 4): enables, IPI with Calm1 PMID:21855531; IPI with Cabp1 PMID:21855531
- Slc9a1 (solute carrier family 9 member A1): enables, ISS; IEA; ISO
- Syt1 (synaptotagmin 1): enables, IDA (has input Stx1a; has input Stx4; has input Stx2; has input Stx3) PMID:10397765; IDA PMID:20688915; IDA PMID:22711810; IDA (has input Syt4; has input Syt1; has input Syt3) PMID:9830048; 2 more
- Mbl1 (mannose binding lectin 1): enables, IPI with Masp1 PMID:10913141
- Grm7 (glutamate metabotropic receptor 7): enables, IPI with Calm1 PMID:21855531; IPI with Cabp1 PMID:21855531
- Grin2a (glutamate ionotropic receptor NMDA type subunit 2A): enables, IPI with Snx27 PMID:34233182
- Calm3 (calmodulin 3): enables, IPI with RGD:736657 PMID:12032157; IPI with Grm4 PMID:21855531; IPI with Grm7 PMID:21855531; IEA; 1 more
- S100b (S100 calcium binding protein B): enables, IBA; IEA; ISO
- Stx1a (syntaxin 1A): enables, IPI with Myo5a PMID:16030255
- Vamp2 (vesicle-associated membrane protein 2): enables, IPI with Syt1 (occurs in brain) PMID:12526776
- AABR07013776.1: enables, IEA
- S100a4 (S100 calcium-binding protein A4): enables, IMP PMID:15856021; IDA PMID:8878885; IBA
- Calm1 (calmodulin 1): enables, IPI with RGD:736657 PMID:12032157; IPI with Grm4 PMID:21855531; IPI with Grm7 PMID:21855531; IEA; 1 more
- Snx27 (sorting nexin 27): enables, IPI with Grin2a PMID:34233182
- S100a11 (S100 calcium binding protein A11): enables, IEA; IBA; ISO
- Cplx2 (complexin 2): enables, IPI with Syt1 PMID:19132534
- Syn2 (synapsin II): enables, IPI with S100a1 PMID:10567243
- Strn (striatin): enables, NAS PMID:8769426

Genes annotated directly: enables, IEA; ISO (9):
- Anxa7 (annexin A7)
- Cpne3 (copine 3)
- Pdcd6 (programmed cell death 6)
- Rac3 (Rac family small GTPase 3)
- Rbm22 (RNA binding motif protein 22)
- Slc24a4 (solute carrier family 24 member 4)
- Tnni3 (troponin I3, cardiac type)
- Vps37b (VPS37B subunit of ESCRT-I)
- Vps37c (VPS37C subunit of ESCRT-I)

Genes annotated directly: enables, ISO (31):
A2m, Anxa1, Anxa11, Anxa2, Anxa3, Anxa4, Anxa6, Bglap, Casq2, Cd177, Clec4m, Cln3, Kcnip3, Lrp8, Masp2, Mbl2, Nrxn1, Pdcd6ip, Pef1, Plscr3, Sec31a, Selp, Spaca9, Stmn2, Stx2,
Syt6, Syt8, Tnnc1, Tnnt3, Tsg101, Vldlr

Genes annotated directly: enables, IBA (10):
- Sntn (sentan, cilia apical structure protein)
- S100g (S100 calcium binding protein G)
- S100a5 (S100 calcium binding protein A5)
- Crnn (cornulin)
- S100a9 (S100 calcium binding protein A9)
- S100a8 (S100 calcium binding protein A8)
- S100a3 (S100 calcium binding protein A3)
- S100vp (S100 calcium-binding protein, ventral prostate)
- S100a10 (S100 calcium binding protein A10)
- S100a7l2 (S100 calcium binding protein A7 like 2)

Genes annotated directly: enables, IEA; IBA (4):
- S100a11l1 (S100 calcium binding protein A11 like 1)
- ENSRNOG00000070857
- LOC100359550 (protein S100-A11-like)
- AC117299.1

GO term: calcium-dependent protein binding
Binding to a protein or protein complex in the presence of calcium.
Identifier: GO:0048306
Parent terms: is a protein binding
